Gene list: parotid gland duct
Species: Homo sapiens
Database: Harmonizome dataset TISSUES Text-mining Tissue Protein Expression Evidence Scores
Description: The excretory duct of the parotid glands. (BRENDA Tissue and Enzyme Source Ontology, BTO_0004554)
Set type: tissue
Association: protein-tissue associations from automated text-mining of biomedical literature
Measurement: association by text-mining

Genes (33):
- PDE4DIP (phosphodiesterase 4D interacting protein)
- PDCD5 (programmed cell death 5)
- SLC26A6 (solute carrier family 26 member 6)
- CFTR (CF transmembrane conductance regulator)
- CD79A (CD79a molecule)
- DMBT1 (deleted in malignant brain tumors 1)
- DEFB1 (defensin beta 1)
- SLC26A4 (solute carrier family 26 member 4)
- SDC4 (syndecan 4)
- ERAS (ES cell expressed Ras)
- GFER (growth factor, augmenter of liver regeneration)
- SFTPD (surfactant protein D)
- GJB1 (gap junction protein beta 1)
- NOTCH1 (notch receptor 1)
- PAH (phenylalanine hydroxylase)
- F2RL1 (F2R like trypsin receptor 1)
- PGRMC1 (progesterone receptor membrane component 1)
- B2M (beta-2-microglobulin)
- CCKAR (cholecystokinin A receptor)
- REN (renin)
- PTH (parathyroid hormone)
- PER1 (period circadian regulator 1)
- HSD11B2 (hydroxysteroid 11-beta dehydrogenase 2)
- CD86 (CD86 molecule)
- F9 (coagulation factor IX)
- PER2 (period circadian regulator 2)
- KITLG (KIT ligand)
- BMP7 (bone morphogenetic protein 7)
- TACR1 (tachykinin receptor 1)
- NR3C2 (nuclear receptor subfamily 3 group C member 2)
- TGOLN2 (trans-golgi network protein 2)
- AKR1B1 (aldo-keto reductase family 1 member B)
- CALCA (calcitonin related polypeptide alpha)
